insulin-responsive compartment
Homo sapiens, Harmonizome dataset GO Cellular Component Annotations 2025

A small membrane-bounded vesicle that releases its contents by exocytosis in response to insulin stimulation; the contents are enriched in GLUT4, IRAP and VAMP2. (Gene Ontology, GO_0032593)

Link: http://amigo.geneontology.org/amigo/term/GO:0032593
Set type: cellular component
Association: gene-cellular component associations from curated gene annotations
Measurement: association by literature curation

Genes (7):
DENND4C, MYO5A, RAB10, RAB13, RAB4A, RAB4B, SLC2A4
